# LINC01857

Organism: Homo sapiens
Source: Enrichr library lncHUB lncRNA Co-Expression
Set type: genes whose expression correlates most with the named gene across public RNA-seq samples
Resource: https://amp.pharm.mssm.edu/lnchub/

Genes (100):
GCSAM, CD79A, TNFRSF17, SHISAL2A, NFATC1, LILRA4, FCRL3, CD83, NME8, SIT1, TLR9, MS4A1, IGFLR1, BFSP2, LIMD2, PSMA8, SH2B2, IRF8, NFKBIE, LAPTM5, ELL3, TIPE2, SPMIP7, P2RX5, SASH3,
ZBTB32, GPR18, SP140, GNGT2, CORO1A, NFKBID, BORCS8-MEF2B, CD72, ICAM3, FCRL2, CD79B, MEF2B, IFNW1, ZC3H12D, LTB, FCMR, GRAP, TBC1D10C, LY9, VPREB3, CD19, CORO1B, WAS, PLA2G2D, MTMR14,
IRAG2, HVCN1, NCF1, KLHL6, PAX5, POU2F2, BLK, TCL1A, LPXN, RHOH, HCLS1, IL12RB1, PTPRCAP, SLAMF6, EBI3, CD22, POU2AF1, ARHGAP25, CD48, HLA-DOB, TLR10, BATF, CD27, TNFRSF13B, DTNBP1,
GTSF1L, TNFRSF13C, MCOLN2, CLEC17A, IL21R, KBTBD8, CNR2, PCED1B, DTX1, RGS13, LY86, RASAL3, LTA, MAP4K1, CLECL1, CSK, HCST, NIBAN3, CD37, SCIMP, FERMT3, CD80, AICDA, FCER2, SERPINA9
